# intracellular monoatomic cation homeostasis (GO:0030003)

Organism: Mus musculus
Source: miEAA, GO Annotations indirect mature

microRNAs (20):
mmu-miR-1187, mmu-miR-190a-5p, mmu-miR-24-3p, mmu-miR-297a-5p, mmu-miR-301b-3p, mmu-miR-30e-5p, mmu-miR-466a-5p, mmu-miR-466d-5p, mmu-miR-466e-5p, mmu-miR-466i-5p, mmu-miR-466k, mmu-miR-466l-5p, mmu-miR-466m-3p, mmu-miR-466n-3p, mmu-miR-466o-3p, mmu-miR-466p-5p, mmu-miR-466q, mmu-miR-500-3p, mmu-miR-501-3p, mmu-miR-7b-5p
